Structure: right umbilical artery
Species: Mus musculus
Database: Alliance of Genome Resources curated wild-type expression
Identifier: EMAPA:16545
Parent terms: part of umbilical artery embryonic part
Aspect: anatomical structure

Genes expressed here (2):
- Ccn1 (cellular communication network factor 1): (TS19, RNA in situ) PMID:20641097; (TS17, RNA in situ) PMID:20641097
- Cdkn2a (cyclin dependent kinase inhibitor 2A): (TS21, knock-in reporter) PMID:19465598; (TS22, knock-in reporter) PMID:19465598
